regulation of leukocyte migration (GO:0002685)
Mus musculus, miEAA, GO Annotations indirect mature

microRNAs (16):
- mmu-let-7b-5p
- mmu-miR-10a-5p
- mmu-miR-10b-5p
- mmu-miR-149-5p
- mmu-miR-181a-5p
- mmu-miR-1953
- mmu-miR-298-5p
- mmu-miR-3057-3p
- mmu-miR-3082-5p
- mmu-miR-3090-3p
- mmu-miR-3100-5p
- mmu-miR-340-5p
- mmu-miR-384-3p
- mmu-miR-425-5p
- mmu-miR-450b-3p
- mmu-miR-5113
